# brca2

Organism: Homo sapiens
Source: Harmonizome dataset GeneRIF Biological Term Annotations
Set type: biological term
Association: gene-biological term associations from literature-supported statements describing functions of genes
Measurement: association by literature curation

breast cancer 2, early onset. Inherited mutations in BRCA1 and this gene, BRCA2, confer increased lifetime risk of developing breast or ovarian cancer. Both BRCA1 and BRCA2 are involved in maintenance of genome stability, specifically the homologous recombination pathway for double-strand DNA repair. The BRCA2 protein contains several copies of a 70 aa motif called the BRC motif, and these motifs mediate binding to the RAD51 recombinase which functions in DNA repair. BRCA2 is considered a tumor suppressor gene, as tumors with BRCA2 mutations generally exhibit loss of heterozygosity (LOH) of the wild-type allele. [provided by RefSeq, Dec 2008] (NCBI Entrez Gene Database, 675)

Genes (108):
- RAD51B (RAD51 paralog B)
- SEM1 (SEM1 26S proteasome subunit)
- KL (klotho)
- HIF1A (hypoxia inducible factor 1 subunit alpha)
- HDAC1 (histone deacetylase 1)
- UBE2L6 (ubiquitin conjugating enzyme E2 L6)
- RAD21 (RAD21 cohesin complex component)
- CREBBP (CREB binding lysine acetyltransferase)
- MIR146A (microRNA 146a)
- NCOA3 (nuclear receptor coactivator 3)
- PALB2 (partner and localizer of BRCA2)
- MDM2 (MDM2 proto-oncogene)
- SKP2 (S-phase kinase associated protein 2)
- XPO1 (exportin 1)
- NPM1 (nucleophosmin 1)
- MAP3K1 (mitogen-activated protein kinase kinase kinase 1)
- WT1 (WT1 transcription factor)
- MORF4L1 (mortality factor 4 like 1)
- CDKN2A (cyclin dependent kinase inhibitor 2A)
- SNAI2 (snail family transcriptional repressor 2)
- PARP1 (poly(ADP-ribose) polymerase 1)
- HMG20B (high mobility group 20B)
- CASP8 (caspase 8)
- CDK2 (cyclin dependent kinase 2)
- XRCC1 (X-ray repair cross complementing 1)
- CHEK2 (checkpoint kinase 2)
- ISG15 (ISG15 ubiquitin like modifier)
- CDKN1B (cyclin dependent kinase inhibitor 1B)
- RB1 (RB transcriptional corepressor 1)
- ABRAXAS1 (abraxas 1, BRCA1 A complex subunit)
- DUSP12 (dual specificity phosphatase 12)
- AURKA (aurora kinase A)
- GSTP1 (glutathione S-transferase pi 1)
- NCOA2 (nuclear receptor coactivator 2)
- RAD52 (RAD52 DNA repair protein)
- PCAT1 (prostate cancer associated transcript 1)
- ZAR1L (zygote arrest 1 like)
- DMC1 (DNA meiotic recombinase 1)
- ATM (ATM serine/threonine kinase)
- LATS1 (large tumor suppressor kinase 1)
- ESR1 (estrogen receptor 1)
- HTRA1 (HtrA serine peptidase 1)
- MCPH1 (microcephalin 1)
- BARD1 (BRCA1 associated RING domain 1)
- ATR (ATR checkpoint kinase)
- RBMX (RNA binding motif protein X-linked)
- MSH6 (mutS homolog 6)
- MTHFR (methylenetetrahydrofolate reductase)
- RECQL5 (RecQ like helicase 5)
- EMSY (EMSY transcriptional repressor, BRCA2 interacting)
- ZNF365 (zinc finger protein 365)
- RAD51C (RAD51 paralog C)
- TP53 (tumor protein p53)
- MYC (MYC proto-oncogene, bHLH transcription factor)
- IGF2 (insulin like growth factor 2)
- ZNF350 (zinc finger protein 350)
- ERCC4 (ERCC excision repair 4, endonuclease catalytic subunit)
- RASSF1 (Ras association domain family member 1)
- ERCC2 (ERCC excision repair 2, TFIIH core complex helicase subunit)
- SULT1A1 (sulfotransferase family 1A member 1)
- GATA3 (GATA binding protein 3)
- PAX5 (paired box 5)
- CYP17A1 (cytochrome P450 family 17 subfamily A member 1)
- PAX6 (paired box 6)
- ESR2 (estrogen receptor 2)
- POLH (DNA polymerase eta)
- PIK3CA (phosphatidylinositol-4,5-bisphosphate 3-kinase catalytic subunit alpha)
- CEP55 (centrosomal protein 55)
- BCCIP (BRCA2 and CDKN1A interacting protein)
- APEX1 (apurinic/apyrimidinic endodeoxyribonuclease 1)
- BRCA1 (BRCA1 DNA repair associated)
- BRCA2 (BRCA2 DNA repair associated)
- MMP14 (matrix metallopeptidase 14)
- MEN1 (menin 1)
- FGFR2 (fibroblast growth factor receptor 2)
- CASP10 (caspase 10)
- KRAS (KRas proto-oncogene, GTPase)
- MIR1245A (microRNA 1245a)
- SLX4 (SLX4 structure-specific endonuclease subunit)
- SP1 (Sp1 transcription factor)
- FANCG (FA complementation group G)
- LSP1 (lymphocyte specific protein 1)
- USP11 (ubiquitin specific peptidase 11)
- ROCK2 (Rho associated coiled-coil containing protein kinase 2)
- BRD7 (bromodomain containing 7)
- ITGB3 (integrin subunit beta 3)
- RAD51 (RAD51 recombinase)
- AURKB (aurora kinase B)
- PLK1 (polo like kinase 1)
- GSTM1 (glutathione S-transferase mu 1)
- CDH13 (cadherin 13)
- GSTT1 (glutathione S-transferase theta 1)
- BRIP1 (BRCA1 interacting DNA helicase 1)
- TGFB1 (transforming growth factor beta 1)
- CTBP1 (C-terminal binding protein 1)
- FANCD2 (FA complementation group D2)
- MRE11 (MRE11 double strand break repair nuclease)
- UIMC1 (ubiquitin interaction motif containing 1)
- PDCD6IP (programmed cell death 6 interacting protein)
- TNFRSF11A (TNF receptor superfamily member 11a)
- IRS1 (insulin receptor substrate 1)
- SMAD3 (SMAD family member 3)
- FANCA (FA complementation group A)
- FLNA (filamin A)
- XRCC3 (X-ray repair cross complementing 3)
- KIT (KIT proto-oncogene, receptor tyrosine kinase)
- E2F3 (E2F transcription factor 3)
- CCND1 (cyclin D1)
